# Insulin Signaling(Mus musculus)

Organism: Mus musculus (genes given as human orthologs)
Source: Harmonizome dataset WikiPathways Pathways 2014
Set type: pathway

Genes (153):
AKT1 AKT2 ARF1 ARF6 ARHGAP33 CAP1 CBL CBLB CBLC CRK CYTH3 EGR1 EHD1 EHD2 EIF4E EIF4EBP1 ELK1 ENPP1 FLOT1 FLOT2 FOS FOXO1 FOXO3 GAB1 GRB10
GRB14 GRB2 GSK3B GYG1 GYS1 GYS2 HRAS IGF1R IKBKB INPP4A INPPL1 INSR IRS1 JUN KIF3A KIF5B LIPE MAP2K1 MAP2K2 MAP2K3 MAP2K4 MAP2K5 MAP2K6 MAP2K7 MAP3K1
MAP3K10 MAP3K11 MAP3K12 MAP3K13 MAP3K14 MAP3K2 MAP3K3 MAP3K4 MAP3K5 MAP3K6 MAP3K8 MAP3K9 MAP4K1 MAP4K2 MAP4K3 MAP4K4 MAP4K5 MAPK1 MAPK10 MAPK11 MAPK12 MAPK13 MAPK14 MAPK3 MAPK4
MAPK6 MAPK7 MAPK8 MAPK9 MINK1 MTOR MYO1C PDPK1 PFKL PFKM PIK3C2A PIK3C2G PIK3C3 PIK3CA PIK3CB PIK3CD PIK3CG PIK3R1 PIK3R2 PIK3R3 PIK3R4 PRKAA1 PRKAA2 PRKCA PRKCB
PRKCD PRKCH PRKCI PRKCQ PRKCZ PTEN PTPN1 PTPN11 PTPRF RAB4A RAC1 RAC2 RAF1 RAPGEF1 RHEB RHOJ RHOQ RPS6KA1 RPS6KA2 RPS6KA3 RPS6KA4 RPS6KA5 RPS6KA6 RPS6KB1 RPS6KB2
RRAD SGK1 SGK2 SH2B2 SHC1 SHC2 SHC3 SLC2A1 SLC2A4 SNAP23 SNAP25 SOCS1 SOCS3 SORBS1 SOS1 SOS2 SRF STX4 STXBP1 STXBP2 STXBP3 STXBP4 TBC1D4 TRIB3 TSC1
TSC2 VAMP2 XBP1

Link: http://www.wikipathways.org/instance/WP65_r82885
